Organism: Homo sapiens
Source: Probes & Drugs

Targets (5):
- ALDH1A1 (aldehyde dehydrogenase 1 family member A1): biochemical pActivity 4.4
- HTT (huntingtin): biochemical pActivity 6.95
- NPSR1 (neuropeptide S receptor 1): biochemical pActivity 4.9
- RORC (RAR related orphan receptor C): biochemical pActivity 5.03
- TSHR (thyroid stimulating hormone receptor): biochemical pActivity 4.7

Compound: WAY-273567
